ciliary rootlet
Bos taurus, Gene Ontology annotations

A cytoskeleton-like structure, originating from the basal body at the proximal end of a cilium, and extending proximally toward the cell nucleus. Rootlets are typically 80-100 nm in diameter and contain cross striae distributed at regular intervals of approximately 55-70 nm.

Identifier: GO:0035253
Synonyms: cilial rootlet; cilium rootlet
Parent terms: is a cellular anatomical structure; part of cytoskeleton; part of cilium
Aspect: cellular component
Evidence codes: IBA biological aspect of ancestor; IEA electronic annotation; ISS sequence or structural similarity

Genes annotated directly (2):
- RAB28 (RAB28, member RAS oncogene family): located in, ISS
- ODAD3 (outer dynein arm docking complex subunit 3): is active in, IBA

Genes annotated directly: located in, IEA (5):
- CROCC (ciliary rootlet coiled-coil, rootletin)
- KIF5B (kinesin family member 5B)
- KIF5C (kinesin family member 5C)
- PJVK (pejvakin)
- SPAG5 (sperm associated antigen 5)
